GO term: target-directed miRNA degradation
Species: Bos taurus
Database: Gene Ontology annotations
Description: The process in which a miRNA is targeted for degradation by a non-coding RNA or mRNA. The binding of an RNA to a target miRNA within a RISC complex results in either ubiquitin-mediated degradation of AGO protein or the displacement of the 3' end of the miRNA, exposing it to nucleases.
Identifier: GO:0140958
Synonyms: target-directed microRNA degradation; TDMD
Parent terms: is a miRNA catabolic process; is a post-transcriptional gene silencing; is a negative regulation of miRNA-mediated gene silencing
Aspect: biological process
Evidence codes: IBA biological aspect of ancestor; IEA electronic annotation

Genes annotated directly (5):
- E1BJ20: involved in, IBA
- ELOC (elongin C): involved in, IEA
- G3MXN8: involved in, IBA
- LOC132343864 (elongin-B-like): involved in, IBA
- TENT2 (terminal nucleotidyltransferase 2): involved in, IEA
